Gene list: Duration screen displayed 4290 raw
Species: Homo sapiens
Database: Enrichr library UK Biobank GWAS v1
Set type: genes mapped to variants associated with a trait
Resource: https://www.ukbiobank.ac.uk/tag/gwas/

Genes (47):
- NAMPTP1 (nicotinamide phosphoribosyltransferase pseudogene 1)
- TMEM135 (transmembrane protein 135)
- RUFY3 (RUN and FYVE domain containing 3)
- CLSTN2 (calsyntenin 2)
- FRMD4A (FERM domain containing 4A)
- SPHKAP (SPHK1 interactor, AKAP domain containing)
- GASK1B (golgi associated kinase 1B)
- CEP192 (centrosomal protein 192)
- NFIB (nuclear factor I B)
- GFRA2 (GDNF family receptor alpha 2)
- HDGFL1 (HDGF like 1)
- CYS1 (cystin 1)
- LINC02901 (long independently transcribed non-coding RNA 2901)
- ZNF407 (zinc finger protein 407)
- STRADB (STE20 related adaptor beta)
- LRFN2 (leucine rich repeat and fibronectin type III domain containing 2)
- GSG1L (GSG1 like)
- TFPI2 (tissue factor pathway inhibitor 2)
- MAS1L (MAS1 proto-oncogene like, G protein-coupled receptor)
- SLC39A8 (solute carrier family 39 member 8)
- TAGAP (T cell activation RhoGTPase activating protein)
- NTF3 (neurotrophin 3)
- PSMG1 (proteasome assembly chaperone 1)
- ME3 (malic enzyme 3)
- PPP2R2B (protein phosphatase 2 regulatory subunit Bbeta)
- CACNB4 (calcium voltage-gated channel auxiliary subunit beta 4)
- ZNF608 (zinc finger protein 608)
- ARAP2 (ArfGAP with RhoGAP domain, ankyrin repeat and PH domain 2)
- KCNN2 (potassium calcium-activated channel subfamily N member 2)
- IGFBP7 (insulin like growth factor binding protein 7)
- NWD2 (NACHT and WD repeat domain containing 2)
- MEX3B (mex-3 RNA binding family member B)
- VGLL3 (vestigial like family member 3)
- ADCYAP1 (adenylate cyclase activating polypeptide 1)
- SLIT2 (slit guidance ligand 2)
- PRDM5 (PR/SET domain 5)
- CRYGS (crystallin gamma S)
- AKR1E2 (aldo-keto reductase family 1 member E2)
- SMC2 (structural maintenance of chromosomes 2)
- SIPA1L1 (signal induced proliferation associated 1 like 1)
- NOP14 (NOP14 nucleolar protein)
- OTOR (otoraplin)
- N4BP1 (NEDD4 binding protein 1)
- RALYL (RALY RNA binding protein like)
- RGS7 (regulator of G protein signaling 7)
- RGS7BP (regulator of G protein signaling 7 binding protein)
- MCF2L2 (MCF.2 cell line derived transforming sequence-like 2)
